# BATF3 (basic leucine zipper ATF-like transcription factor 3)

Organism: Homo sapiens
Source: ChEA3 tissue library, all tissues
Content: genes co-expressed with the factor in samples of this tissue

Co-expressed genes (300):
IL26, KHDC1L, IL2RA, DPRX, SLAMF1, IL27, TNIP3, IL17A, CD274, IL10, SOCS1, CCL4, TRAF1, SLAMF7, FOXR1, TNFRSF8, ARGFX, TNFSF8, IL1RN, IL15RA, TRBV30, CD40, NIPAL4, ACOD1, MCOLN2,
CD83, RNF19B, TNFSF9, ZBED2, DHX58, FFAR3, RP11-88I21.1, TNFAIP8, FNDC9, HDGFL1, GPR132, ISG20, CMPK2, RP11-265D19.6, ICAM1, TMEM244, FAM151A, TNF, TNIP1, OASL, BATF, MSC, NFKB2, NFKB1, DUSP2,
IL22, DUSP5, GBP1, ISG15, IL17F, RELB, ARAP2, FCAMR, SOCS3, CLEC4F, BCL3, CCL3L3, IFI35, LILRB4, TRIP10, CD80, LAG3, EHD1, MMP19, PRAMEF18, BCL2A1, PFKFB3, ADORA2A, CCL3, PIM3,
ZC3H12A, SIGLEC1, EPOP, TICAM1, NINJ1, TRIM61, SPHK1, NEURL3, IRF5, TNFRSF4, NFKBIE, TNFRSF9, GRAMD1A, NPM1P43, PLAUR, WARS1, GPR137B, PRAMEF20, CLCF1, MRPL12, TAP1, ABTB2, ZNF280A, HLA-DPA1, SQOR,
PTPN1, BIK, TIMM8AP1, DDX59, SLC2A6, PML, CH507-9B2.2, STAT5A, CISH, IFIH1, SRM, RSAD2, LY86, OAS2, CCRL2, CEBPZ, TNFAIP2, LAP3, LACTB, LY96, GPR84, RUNX3, ZNF593, LILRB2, AF131215.1,
RFTN1, TNFRSF1B, TAS1R1, DUXA, CXCL11, ABCF2, RANGRF, TSPAN33, SPSB1, RP11-720N19.1, AMPD3, FLVCR2, ZNFX1, FOLR2, IFIT3, RP3-426I6.2, ARID5A, CD44, BAK1, ATG3, CYP27B1, BATF2, MYO1G, SLC43A3, FOXI3,
IRF7, RIGI, RAB7B, TMEM70, NR4A3, TEX19, CCR5, ASPN, GPR42, TXN, RASL11A, GBP2, MMP11, DRAM1, VSIG4, TRAV3, CD48, PNP, IL10RA, HERC6, HLA-DRA, SOD2, MYBL1, USP18, SGPP2,
NUBP1, RP11-334L9.1, FRAT2, ADPRH, APOL2, RP11-12A2.1, MX1, HELZ2, AC096921.2, CCR7, RP11-807H22.5, AIM2, KMO, IDO1, METRNL, SF3B5, PHF20, IL6, MX2, IFNL3P1, PDCL3, PRAMEF19, CD86, RHOG, PRELID1,
CLEC9A, MRTO4, IER3, SLC15A3, CCDC42, PARP12, MRPS24, TSLP, HAPLN3, SP140, NOP16, SNF8, TICAM2, IL2RB, PLAGL2, GBP5, STX11, TMEM106A, UNC93B1, SLC25A19, CLIC2, EPSTI1, SSNA1, EBI3, SLC25A28,
SAMSN1, SCO2, PTGIR, FTL, HLA-DQB1, CYTIP, GIP, PPAN, OTUD1, P2RY6, IL1B, MAP3K8, RP11-538P18.1, FASTKD2, CSF2, CASP5, PHF11, PLEKHA3P1, IFIT2, OAS1, OSCAR, LILRB1, AIF1, IFI44L, ATF5,
IFI44, CD4, IMPDH1P10, GMPPA, PI4K2B, ETV7, RP11-28P17.3, CGAS, SEC61B, PSME2, YRDC, MAPKAPK2, LTA, DDX3Y, RASSF5, EMILIN2, TRMT61A, JAK3, HLA-DRB1, RP5-988G15.1, PARP14, LILRB5, OGFR, IRAK2, BST2,
GCH1, ZBTB32, LCP2, SBNO2, CTSZ, SH2D2A, VMO1, RP11-612J15.3, VAV1, HSPE1P3, PPIF, HIGD2A, HLA-DPB1, TYMP, PTGS2, RPS19BP1, GPR171, GPR31, CPVL, MAN2B1, STAT1, DDX39A, PSMB10, GZMB, NANS
